Organism: Caenorhabditis elegans
Source: Alliance of Genome Resources disease annotations
Evidence codes: IEA electronic annotation

Associated genes (2):
- gyg-1 (Glycogenin-1): implicated via orthology, IEA based on Gyg1 (Mmu)
- gyg-2 (glycogenin glucosyltransferase): implicated via orthology, IEA based on GYG1 (Hsa), Gyg1 (Mmu)

Disease: glycogen storage disease XV
A glycogen storage disease characterized by muscle weakness and cardiac abnormalities caused and has material basis in mutation in the GYG1 gene that encodes glycogenin-1.
Identifier: DOID:0050579
Synonyms: glycogenin deficiency; glycogen storage disease 15; glycogen storage disease type XV; glycogen storage disease with severe cardiomyopathy due to glycogenin deficiency; GSD15; GSD XV
Parent terms: is a autosomal recessive disease; is a glycogen storage disease
